Organism: Homo sapiens
Source: Harmonizome dataset Pathway Commons Protein-Protein Interactions
Set type: interacting protein
Association: protein-protein associations from low-throughput or high-throughput protein-protein interaction data
Measurement: association by data aggregation

Genes (370):
ACTA2, KHSRP, SEC24B, DHX15, C1QBP, SNRPD3, RPL8, KPNA2, MOV10, NIPSNAP1, ENO2, COXFA4, HSP90AB1, GAPDH, ATG3, CFL1, DSP, IQGAP2, TNRC6B, HSPA6, KRT5, SMARCC2, TUBA4A, DHX8, PDXK,
CYP2C8, DARS1, TUBB4B, ATP5F1A, DOCK7, DLD, DNAJC10, ZNF326, SNRPD1, EWSR1, RPL14, PLOD3, SRSF3, HSPB1, HADHB, CSNK2A2, SF3A1, RBMX, SF3B3, FEZ1, CSN2, HNRNPUL1, NUP214, HNRNPA2B1, EEF1A2,
KIF3A, MRE11, LTV1, HNRNPL, HNRNPA3, NAP1L1, HNRNPCL1, DDX20, PKM, DAZAP1, RPL18A, RBM22, RPL6, SRPX, TMEM160, EXOSC2, PABPC1, AIFM1, HNRNPM, PURA, SYNCRIP, MARS1, PRDX1, HNRNPH1, SNRNP200,
CLTC, KEAP1, PTBP1, ATP1A1, PEF1, MAP1A, MTHFD1, LRRC47, GART, CCT2, PCNA, EEF1A1, GSTP1, FLG2, IQSEC1, MYO1B, MAP4, TARDBP, CTPS1, KRT27, SNRPG, LRRK2, SPTAN1, TUBA3C, TRAP1,
KRT13, AGO2, ALDH1B1, EIF5A2, SNRPE, KRT10, KLHL12, MRPS11, KHDRBS1, RTCB, PRPF6, HSPA1L, POFUT2, KRT14, CCT8, HNRNPF, EFTUD2, SRRT, VIM, RPL31, ATRX, NME1, ACTBL2, VDAC1, RBM15,
TPR, PPIA, NDC80, HNRNPH2, IQCB1, ATP5F1B, RPS9, H2BC21, DDX3X, EIF5A, HNRNPD, MTHFD1L, RPS8, TCP1, MAT2A, TRIM28, SAFB, MIF, NCOA5, RPS14, PHGDH, HADHA, HACD3, TXN, RASSF1,
KRT2, NIPSNAP2, ZNF350, CCT5, KYAT3, MSH6, TIAL1, DYNC1H1, MRPS22, SLC25A6, RPS13, RASSF5, CCT7, EXOSC4, PRKAR2A, XRN2, RNPS1, DDX1, ALB, GFAP, BEND5, SFPQ, RPL13, PPP1CC, C18orf32,
EPRS1, ACTB, FYCO1, FOXK2, RRP1, SRSF2, RPS17, HNRNPDL, KRT9, RPL21, RBM12B, TRIM21, ATG4B, HSPH1, HSPA8, ZCCHC8, TUBB2A, EEF1G, MRPS14, PCMT1, ALDH3A2, YWHAH, COPB1, DNAJA1, SDHA,
S100A9, APOBEC3B, PSMB5, EEF2, ATG4A, RCBTB1, PPA1, CPSF6, CTNNAL1, BAG4, NFKB1, BUB3, NSMAF, CLTCL1, SLC25A5, HSPA9, MCCC2, ILF2, YAE1, HNRNPK, SRSF7, TUBA1C, HNRNPR, TECR, DLAT,
SET, PRDX3, DDX5, GABARAPL2, RCC2, CSTB, SLC25A3, ELAVL1, KRT75, RPLP2, KRT24, RUVBL1, HSP90AA1, KRT1, AGO3, MCM3, MAP1S, TRA2A, NUCLEOLIN, CAD, SLC25A13, DDX17, RBM15B, RPS20, PRKCI,
MTAP, UBE2L3, AHCY, SNRPC, UBC, CCT6A, ATG7, SQSTM1, HSP90AB2P, PPP2R5D, RPS16, LGALS3BP, RUVBL2, TP53BP1, HNRNPU, HSPA4, TIMM50, MAP1B, PRKDC, PDCD6IP, STK4, CHTOP, FASN, HNRNPC, FUS,
MDH2, KRT71, SRP9, PRPF38B, CIZ1, DENND3, GRWD1, TUBB, SEC23A, DGAT2L7P, TAF15, RPL5, FLNC, ZNF638, SERBP1, IRS4, NONO, SAMHD1, RPS2, RBBP6, SSR4, HNRNPAB, SPTBN1, RPL11, PDCD6,
RPS4X, DNAJC7, TRIM41, CSNK2A1, RPL3, SSBP1, MAP1LC3A, SRSF4, ERH, TUFM, RPS3, TUBB1, PPP2R5A, NPM1, TFG, PRDX2, SRSF1, AGO1, HSPA7, GMDS, HNRNPUL2, HNRNPH3, RPL38, UBA52, RPLP0,
THOC6, GRB2, GMPS, RPL18, DHX9, ILF3, HSPA1B, LRRK1, SAFB2, AMPD1, HNRNPA0, SRRM2, YLPM1, GABARAP, RBMXL2, STK3, CCT4, PDIA6, MATR3, PRPF39, PRDX6, FOXK1, OAT, RBM14, RPL4,
MYCBP2, RPLP1, F8, MAP7D1, HSPA4L, SRSF10, TIA1, CLINT1, HNRNPA1, HSPA5, FEZ2, IGF2BP1, SRSF9, PLOD1, STRBP, TSC2, CKB, SEC61A1, DAP3, RBM3

Gene set: NEK1
NIMA-related kinase 1. The protein encoded by this gene is a serine/threonine kinase involved in cell cycle regulation. The encoded protein is found in a centrosomal complex with FEZ1, a neuronal protein that plays a role in axonal development. Defects in this gene are a cause of polycystic kidney disease (PKD). Several transcript variants encoding different isoforms have been found for this gene. [provided by RefSeq, Dec 2010] (NCBI Entrez Gene Database, 4750)
Link: http://www.ncbi.nlm.nih.gov/gene/4750
